Pbx1
Homo sapiens, Harmonizome dataset MotifMap Predicted Transcription Factor Targets

pre-B-cell leukemia homeobox 1. This gene encodes a nuclear protein that belongs to the PBX homeobox family of transcriptional factors. Studies in mice suggest that this gene may be involved in the regulation of osteogenesis, and required for skeletal patterning and programming. A chromosomal translocation, t(1;19) involving this gene and TCF3/E2A gene, is associated with pre-B-cell acute lymphoblastic leukemia. The resulting fusion protein, in which the DNA binding domain of E2A is replaced by the DNA binding domain of this protein, transforms cells by constitutively activating transcription of genes regulated by the PBX protein family. Alternatively spliced transcript variants encoding different isoforms have been found for this gene. [provided by RefSeq, Mar 2011] (NCBI Entrez Gene Database, 5087)

Set type: transcription factor
Association: target gene-transcription factor associations predicted using known transcription factor binding site motifs
Measurement: association by computational motif search

Genes (5):
- PGK1 (phosphoglycerate kinase 1)
- HSD17B1 (hydroxysteroid 17-beta dehydrogenase 1)
- LINC00609 (long independently transcribed non-coding RNA 609)
- STAT4 (signal transducer and activator of transcription 4)
- PIAS3 (protein inhibitor of activated STAT 3)
